Organism: Homo sapiens
Source: ChEA3 tissue library, heart
Content: genes co-expressed with the factor in samples of this tissue

Co-expressed genes (299):
FNBP1, ABL1, DAGLB, PTGIS, KSR1, SMG6, ANKRD13A, XPO6, UBE2Z, IKBKB, GPRC5A, GLG1, MAP3K12, RAB36, CLSTN1, SEC16A, ACTN4, TULP3, CEP164, AMOTL2, SLC9D1, IGF2R, SNX33, GSDME, TRAF3,
TOR1A, FRMD6, MICAL2, HEG1, ASAP2, AXL, PIGG, PXDN, JOSD1, FYN, ANKRD11, AHRR, OCRL, KCTD10, MYH9, LINC00933, KIRREL1, SH3RF1, TRAM2, PKD2, KMT5A, CANT1, CLIP3, BACE1, ESYT1,
PIGO, PPP1R18, YARS1, SH3BP4, TGFBRAP1, PIP5K1A, SARS1, CFAP300, DCTD, KIF3B, TMBIM6, TWF1, DHX8, PRKCA, FAM167A, WBP1L, ABCA1, CREB3L2, TNFRSF10B, ARHGEF2, XPC, PLXNB2, CHIC2, QSOX1, CNTNAP1,
UTP25, ENDOV, ERN1, GANAB, ZC3H7A, HSPG2, ZNF425, RNF41, IP6K1, MAP4K5, SLC37A3, ACVR1, ABHD4, COL4A2, CARS1, ABCC1, NECAP2, TBC1D20, TM9SF1, LATS2, ERGIC3, ZFYVE1, APMAP, SYNJ2, EXT2,
RASA3, POLR3C, SCAMP4, TPBG, LXN, MEX3B, LRP1, UBP1, MSC, CBLN3, TRIM25, MPZL1, CHD3, DNAH10OS, AREL1, MLXIP, ASXL1, FARP2, EGFR, TBC1D9B, MMP14, RPN2, SLC29A3, SESN2, CDC42EP1,
MN1, ZDHHC5, SEC31A, DDR2, PCNX3, SLC36A1, SLC35F6, SUMF2, GGCX, AFAP1, PRR15, CERCAM, TSHZ3, CLBA1, PTPN14, ZNF804A, CYFIP1, DDX47, LOXL2, GALNS, CDC42EP2, P4HB, EXT1, SIDT2, DDB2,
STT3A, CAPN2, MYO1B, GPR107, NLRP1, PLOD1, WIPF2, RNF4, SRPRA, STAT2, PTP4A1, PI4K2A, NSF, HDLBP, SLC7A11, ECE1, TNFRSF21, EDEM1, ABCA4, CYP24A1, ZSCAN22, TNPO2, MYO9B, VASN, STX5,
PLOD3, CYB561D1, APPL2, GRB10, SUPT6H, GGN, DOK1, CCN2, SEMA4F, NT5C2, SLC38A2, STAT1, TXNRD1, SMG9, TSPAN8, LRRC71, AK8, SLC31A1, ZDHHC24, IRAK1, ATF6, TPST1, RTN4, IL10RB, PPP1R10,
AC098614.2, RNPEP, FANK1, BSDC1, SCRN1, SEC61A1, MINPP1, BUD31, TMEM184B, MTMR11, SUFU, NIPA2, SHC1, XPOT, ERGIC1, B4GALT1, MAN1B1, NCSTN, SPATA31H1, PKNOX2, TMEM181, TWSG1, VIM, SHBG, RAB5C,
MYOF, TM9SF4, PTTG1IP, NAGK, SLC3A2, BFAR, ANXA5, SGSH, RBCK1, CACNG8, IGFBP4, CDKN1A, ANKIB1, TMEM268, PLXNA1, GPR108, SH3BGRL3, ZFHX4, MCFD2, CTDSP2, SPOCK1, MED1, FAF2, CD99, SIGMAR1,
MARVELD1, RP11-1166P10.1, LGALS1, ELOVL1, AP2A1, SERINC2, DKK1, RIC8A, STIMATE, SLC7A5, EDA2R, HGSNAT, RHOA, ZNF592, NRBF2, CEMIP2, ARL4C, HMCN1, STX2, MBTPS2, TCTN3, FAM120B, KISS1, GTPBP2, KLHL5,
NPHP4, AP4E1, ZFC3H1, NOL6, DNAJC14, SLC22A23, HDAC7, RNF111, QSOX2, CLCF1, ARMC9, CMKLR2, CSGALNACT2, TRAPPC10, CTIF, TP53I11, ADAM17, USP40, ARFIP2, TES, RNF145, NDEL1, MSN, LRRC41

Transcription factor: SMAD3 (SMAD family member 3)
